Factor: elav (embryonic lethal abnormal vision)
Species: Drosophila melanogaster
Database: GTRD 18.06
Method: at least one ChIP-seq meta-cluster of the factor in the promoter, -1000 to +100 bp from the transcription start site

Bound genes (78):
Ac3, Afg3l2, alphaTub84D, Arl4, asRNA:CR31429, asRNA:CR46194, btd, capu, CCT3, CG10324, CG12253, CG13284, CG1344, CG16952, CG17486, CG17636, CG31523, CG31678, CG33217, CG40006, CG4995, CG5381, CG5897, CG6966, CG7611,
CG7707, CG8925, CR43670, ctp, d4, Drsl6, Dys, FBgn0264295, FBgn0267040, galectin, Haspin, Hsf, kst, kuk, Lip4, lncRNA:CR44016, lncRNA:CR44980, lncRNA:CR45361, lncRNA:CR45803, lncRNA:yar, Maf1, mt:tRNA:Ser-TGA, MtnE, ND-SGDH, Oda,
pAbp, Pcl, piwi, Pp2C1, Rad23, ref(2)P, RhoGAP1A, Roc2, rogdi, Rtnl2, sac, Sarm, snoRNA:Me28S-G3277a, snoRNA:U27:54Ea, snoRNA:U29:54Ed, snoRNA:U76:54Eb, snRNA:U5:63BC, Sur-8, tadr, Taf4, tkv, TrissinR, tRNA:CR32123:Psi, tRNA:Lys-TTT-2-4, unc-13,
Unr, Utx, Zn72D
